Organism: Homo sapiens
Source: GeneSigDB
Tissue: Leukemia
Study organism: Human
Platform: affy_U133Plus2
Source paper: PMID 18637760, SuppTable21

Genes (40):
KIAA1671 DHRS3 ITGA11 EBF3 EBF1 SORBS2 CRISPLD1 SOBP TXNIP FOSB GCNT1 SLC1A1 TFPI GPX3 AKAP19 PDE4DIP SIPA1L2 SATB2 GABRB1 ITGA8 SHISAL1 CNTNAP3 MAFB CRACR2A AK4
TRPV2 VEGFA FNDC4 PLXNA4 EPDR1 GREM2 ACAN ANKH EPB41L4B CADPS2 HOXA3 DLX6 ENPP1 FGFR2 ANXA10

Signature: Leukemia_Whitney09_50genes_51-100UpRegulated
SuppTable2 Genes 51-100 Up-Regulated in MSCs when Compared to Fibroblasts
